FLT4 (Homo sapiens): relations recorded in curated interaction databases

FLT4 interacts with ACBD3 (IntAct/BioGRID) [PMID 35384245]; ACOT9 (IntAct/BioGRID) [PMID 35384245]; ACSL3 (IntAct/BioGRID) [PMID 35384245]; AFG3L2 (IntAct/BioGRID) [PMID 35384245]; AHSA1 (IntAct/BioGRID) [PMID 35384245]; AIP (IntAct/BioGRID) [PMID 35384245]; ALDH3A2 (IntAct/BioGRID) [PMID 35384245]; ALG5 (IntAct/BioGRID) [PMID 35384245]; ANKLE2 (IntAct/BioGRID) [PMID 35384245]; AP3S1 (IntAct/BioGRID) [PMID 35384245]; APMAP (IntAct/BioGRID) [PMID 35384245]; ARCN1 (IntAct/BioGRID) [PMID 35384245]; ARF4 (IntAct/BioGRID) [PMID 35384245]; ARF6 (IntAct/BioGRID) [PMID 35384245]; ARFGAP3 (IntAct/BioGRID) [PMID 35384245]; ARHGEF2 (IntAct/BioGRID) [PMID 35384245]; ASDURF (IntAct) [PMID 35384245]; ASNS (IntAct/BioGRID) [PMID 35384245]; ATAD3B (IntAct/BioGRID) [PMID 35384245]; ATF7IP (BIND/IntAct/HPRD) [PMID 15231748]; ATP6V1F (IntAct/BioGRID) [PMID 35384245]; ATP6V1H (IntAct/BioGRID) [PMID 35384245]; BAG2 (IntAct/BioGRID) [PMID 35384245]; C3orf52 (BioGRID) [PMID 33961781]; CACYBP (IntAct/BioGRID) [PMID 35384245].
FLT4 interacts with CALM1 (BioGRID) [PMID 35384245]; CALM2 (IntAct/BioGRID) [PMID 35384245]; CALM3 (BioGRID) [PMID 35384245]; CALR (IntAct/BioGRID) [PMID 35384245]; CANX (IntAct/BioGRID) [PMID 35384245]; CDC37 (IntAct/BioGRID) [PMID 35384245]; CDK1 (IntAct/BioGRID) [PMID 35384245]; CDK5RAP3 (IntAct/BioGRID) [PMID 35384245]; CHRM3 (IntAct/BioGRID) [PMID 28514442]; CLCC1 (IntAct/BioGRID) [PMID 35384245]; CLEC4A (BioGRID) [PMID 33961781]; CLGN (IntAct/BioGRID) [PMID 35384245]; CNP (IntAct/BioGRID) [PMID 35384245]; COPA (IntAct/BioGRID) [PMID 35384245]; COPB1 (IntAct/BioGRID) [PMID 35384245]; COPB2 (IntAct/BioGRID) [PMID 35384245]; COPE (IntAct/BioGRID) [PMID 35384245]; COPG1 (IntAct/BioGRID) [PMID 35384245]; COPG2 (IntAct/BioGRID) [PMID 35384245]; COPZ1 (IntAct/BioGRID) [PMID 35384245]; CROCC (IntAct/BioGRID) [PMID 35384245]; CX3CL1 (BioGRID) [PMID 33961781]; CXCL13 (IntAct/BioGRID) [PMID 35384245]; DARS1 (IntAct/BioGRID) [PMID 35384245]; DDRGK1 (IntAct/BioGRID) [PMID 35384245].
FLT4 interacts with DDX19A (IntAct/BioGRID) [PMID 35384245]; DDX27 (IntAct/BioGRID) [PMID 35384245]; DDX39A (IntAct/BioGRID) [PMID 35384245]; DDX47 (IntAct/BioGRID) [PMID 35384245]; DDX54 (IntAct/BioGRID) [PMID 35384245]; DDX56 (IntAct/BioGRID) [PMID 35384245]; DHX30 (IntAct/BioGRID) [PMID 35384245]; DNAAF10 (IntAct/BioGRID) [PMID 35384245]; DNAJA1 (IntAct/BioGRID) [PMID 35384245]; DNAJA3 (IntAct/BioGRID) [PMID 35384245]; DNAJB11 (IntAct/BioGRID) [PMID 35384245]; DNAJC9 (IntAct/BioGRID) [PMID 35384245]; DPM1 (IntAct/BioGRID) [PMID 35384245]; DUSP19 (IntAct/BioGRID) [PMID 28065597]; DYNC1H1 (IntAct/BioGRID) [PMID 35384245]; DYNC1LI1 (IntAct/BioGRID) [PMID 35384245]; EEF1A2 (IntAct/BioGRID) [PMID 28514442]; EGLN1 (IntAct/BioGRID) [PMID 35384245]; EIF2S1 (IntAct/BioGRID) [PMID 35384245]; EIF2S2 (IntAct/BioGRID) [PMID 35384245]; EMD (IntAct/BioGRID) [PMID 35384245]; EPHA2 (IntAct/BioGRID) [PMID 35384245]; EPN1 (BioGRID) [PMID 25314967]; ERBB2 (BioGRID) [PMID 30898150]; ESYT2 (IntAct/BioGRID) [PMID 35384245].
FLT4 interacts with FAM171A1 (IntAct/BioGRID) [PMID 35384245]; FAM171A2 (IntAct/BioGRID) [PMID 35384245]; FANCI (IntAct/BioGRID) [PMID 35384245]; FAR1 (IntAct/BioGRID) [PMID 35384245]; FBXW11 (IntAct/BioGRID) [PMID 35384245]; FHL3 (IntAct/BioGRID) [PMID 35384245]; FXR2 (IntAct/BioGRID) [PMID 35384245]; FZR1 (BioGRID) [PMID 33306668]; GCN1 (IntAct/BioGRID) [PMID 35384245]; GLUD1 (IntAct/BioGRID) [PMID 35384245]; GRB2 (IntAct/BioGRID/HPRD) [PMID 7970715, 35384245]; GRWD1 (IntAct/BioGRID) [PMID 35384245]; HAX1 (IntAct/BioGRID) [PMID 35384245]; HCRTR2 (BioGRID) [PMID 33961781]; HLA-A (IntAct/BioGRID) [PMID 35384245]; HLA-H (IntAct/BioGRID) [PMID 35384245]; HNRNPCL2 (IntAct/BioGRID) [PMID 35384245]; HOXA5 (IntAct/BioGRID) [PMID 35384245]; HSD17B12 (IntAct/BioGRID) [PMID 35384245]; HSP90AA1 (IntAct/BioGRID) [PMID 22939624, 35384245]; HSP90AB1 (IntAct/BioGRID) [PMID 22939624, 35384245]; HSP90AB2P (IntAct/BioGRID) [PMID 35384245]; HSPA1A (BioGRID) [PMID 35384245]; HSPA1B (BioGRID) [PMID 35384245]; HSPA4L (IntAct/BioGRID) [PMID 35384245].
FLT4 interacts with HSPA5 (IntAct/BioGRID) [PMID 35384245]; HSPA7 (BioGRID) [PMID 35384245]; HSPH1 (IntAct/BioGRID) [PMID 35384245]; HYOU1 (IntAct/BioGRID) [PMID 35384245]; IARS1 (IntAct/BioGRID) [PMID 35384245]; IKBKG (IntAct/BioGRID) [PMID 20098747]; ILVBL (IntAct/BioGRID) [PMID 35384245]; IPO4 (IntAct/BioGRID) [PMID 35384245]; IPO5 (IntAct/BioGRID) [PMID 35384245]; ITGA5 (HPRD) [PMID 15389531]; ITGB1 (BioGRID/HPRD) [PMID 11553610]; ITM2B (IntAct/BioGRID) [PMID 35384245]; KARS1 (IntAct/BioGRID) [PMID 35384245]; KDR (IntAct/HPRD) [PMID 15474514, 16530705, 20224550, 21130043]; LARS1 (IntAct/BioGRID) [PMID 35384245]; LGALS1 (BioGRID) [PMID 33961781]; LGALS3 (IntAct/BioGRID) [PMID 26186194, 28514442]; LGALS3BP (IntAct/BioGRID) [PMID 35384245]; LGALS8 (IntAct/BioGRID) [PMID 26186194, 28514442, 33961781]; LIPH (BioGRID) [PMID 26186194]; LONP1 (IntAct/BioGRID) [PMID 35384245]; LRRC40 (IntAct/BioGRID) [PMID 35384245]; LRRK1 (IntAct/BioGRID) [PMID 24947832, 29513927]; MAD2L1 (IntAct/BioGRID) [PMID 35384245]; MAGED2 (IntAct/BioGRID) [PMID 35384245].
FLT4 interacts with MAS1 (IntAct/BioGRID) [PMID 28514442, 33961781]; MIA3 (IntAct/BioGRID) [PMID 35384245]; MMS19 (IntAct/BioGRID) [PMID 35384245]; MON2 (IntAct/BioGRID) [PMID 35384245]; MRPL10 (IntAct/BioGRID) [PMID 35384245]; MRPL23 (IntAct/BioGRID) [PMID 35384245]; MRPS18B (IntAct/BioGRID) [PMID 35384245]; MRPS23 (IntAct/BioGRID) [PMID 35384245]; MRPS27 (IntAct/BioGRID) [PMID 35384245]; MRPS31 (IntAct/BioGRID) [PMID 35384245]; MRPS5 (IntAct/BioGRID) [PMID 35384245]; MRPS9 (IntAct/BioGRID) [PMID 35384245]; MRTO4 (IntAct/BioGRID) [PMID 35384245]; MSN (IntAct/BioGRID) [PMID 35384245]; MTHFD1L (IntAct/BioGRID) [PMID 35384245]; NBEA (IntAct/BioGRID) [PMID 35384245]; NCAPH (IntAct/BioGRID) [PMID 35384245]; NCK1 (IntAct/BioGRID) [PMID 35384245]; NDUFA4 (IntAct/BioGRID) [PMID 35384245]; NEDD4 (BioGRID) [PMID 19953087]; NME3 (IntAct/BioGRID) [PMID 35384245]; NOTCH2 (IntAct/BioGRID) [PMID 35384245]; NPY2R (IntAct/BioGRID) [PMID 28514442, 33961781]; NSUN2 (IntAct/BioGRID) [PMID 35384245]; NTPCR (IntAct/BioGRID) [PMID 35384245].
FLT4 interacts with NUDCD3 (IntAct/BioGRID) [PMID 35384245]; NUDT19 (IntAct/BioGRID) [PMID 35384245]; NUP155 (IntAct/BioGRID) [PMID 35384245]; NUP205 (IntAct/BioGRID) [PMID 35384245]; NUP37 (IntAct/BioGRID) [PMID 35384245]; NUP93 (IntAct/BioGRID) [PMID 35384245]; OSBPL8 (IntAct/BioGRID) [PMID 35384245]; P4HA1 (IntAct/BioGRID) [PMID 35384245]; PBDC1 (BioGRID) [PMID 33961781]; PCDHGB1 (IntAct/BioGRID) [PMID 28514442, 33961781]; PDCD6 (IntAct/BioGRID) [PMID 35384245]; PDIA3 (IntAct/BioGRID) [PMID 35384245]; PDIA4 (IntAct/BioGRID) [PMID 35384245]; PDZD8 (IntAct/BioGRID) [PMID 35384245]; PFKL (IntAct/BioGRID) [PMID 35384245]; PFKP (IntAct/BioGRID) [PMID 35384245]; PGRMC2 (IntAct/BioGRID) [PMID 35384245]; PIH1D1 (IntAct/BioGRID) [PMID 35384245]; PIK3R1 (IntAct/BioGRID) [PMID 35384245]; PIK3R2 (IntAct/BioGRID) [PMID 35384245]; PKM (IntAct) [PMID 24606918]; PLD3 (IntAct/BioGRID) [PMID 35384245]; PLVAP (BioGRID) [PMID 26186194]; POLR2B (IntAct/BioGRID) [PMID 35384245]; PRKDC (IntAct/BioGRID) [PMID 35384245].
FLT4 interacts with PRUNE1 (IntAct/BioGRID) [PMID 35384245]; PTGER3 (IntAct/BioGRID) [PMID 26186194, 28514442, 33961781]; PTK2 (HPRD) [PMID 16452200]; PTK7 (IntAct/BioGRID) [PMID 35384245]; PTPN1 (IntAct/BioGRID) [PMID 35384245]; PTPN11 (HPRD) [PMID 15102829]; PURA (IntAct/BioGRID) [PMID 35384245]; QARS1 (IntAct/BioGRID) [PMID 35384245]; RAB21 (IntAct/BioGRID) [PMID 35384245]; RAB3GAP1 (IntAct/BioGRID) [PMID 35384245]; RAB3GAP2 (IntAct/BioGRID) [PMID 35384245]; RAB6A (IntAct/BioGRID) [PMID 35384245]; RBM14 (IntAct/BioGRID) [PMID 35384245]; RDX (BioGRID) [PMID 33961781]; SAR1A (IntAct/BioGRID) [PMID 35384245]; SAR1B (IntAct/BioGRID) [PMID 35384245]; SCFD1 (IntAct/BioGRID) [PMID 35384245]; SDF2L1 (IntAct/BioGRID) [PMID 35384245]; SEC23A (IntAct/BioGRID) [PMID 35384245]; SEC23B (IntAct/BioGRID) [PMID 35384245]; SEC23IP (IntAct/BioGRID) [PMID 35384245]; SEC24A (IntAct/BioGRID) [PMID 35384245]; SEC24B (IntAct/BioGRID) [PMID 35384245]; SEC31A (IntAct/BioGRID) [PMID 35384245]; SEC61A1 (IntAct/BioGRID) [PMID 35384245].
FLT4 interacts with SEC63 (IntAct/BioGRID) [PMID 35384245]; SERPINH1 (IntAct/BioGRID) [PMID 35384245]; SFXN4 (IntAct/BioGRID) [PMID 35384245]; SH3KBP1 (IntAct/BioGRID) [PMID 35384245]; SHC1 (BioGRID/HPRD) [PMID 7675451, 7970715, 8662748, 9927207]; SHC3 (HPRD) [PMID 9345034]; SLC1A3 (IntAct/BioGRID) [PMID 35384245]; SLC25A18 (IntAct/BioGRID) [PMID 35384245]; SLC25A3 (IntAct/BioGRID) [PMID 35384245]; SLC27A3 (IntAct/BioGRID) [PMID 35384245]; SLC6A8 (IntAct/BioGRID) [PMID 35384245]; SMARCA5 (IntAct/BioGRID) [PMID 35384245]; SMC1A (IntAct/BioGRID) [PMID 35384245]; SMC2 (IntAct/BioGRID) [PMID 35384245]; SMC3 (IntAct/BioGRID) [PMID 35384245]; SMPD4 (IntAct/BioGRID) [PMID 35384245]; SNTB1 (IntAct/BioGRID) [PMID 35384245]; SNX2 (IntAct/BioGRID) [PMID 35384245]; SNX6 (IntAct/BioGRID) [PMID 35384245]; SPNS1 (IntAct/BioGRID) [PMID 35384245]; SRPK1 (IntAct/BioGRID) [PMID 35384245]; SRPRA (IntAct/BioGRID) [PMID 35384245]; SRPRB (IntAct/BioGRID) [PMID 35384245]; STIM1 (IntAct/BioGRID) [PMID 35384245]; STOML2 (IntAct/BioGRID) [PMID 35384245].
FLT4 interacts with STRBP (IntAct/BioGRID) [PMID 35384245]; SUGT1 (IntAct/BioGRID) [PMID 35384245]; TACC1 (IntAct/BioGRID) [PMID 35384245]; TFG (IntAct/BioGRID) [PMID 35384245]; THEM6 (IntAct/BioGRID) [PMID 35384245]; TIMM44 (IntAct/BioGRID) [PMID 35384245]; TMEM209 (IntAct/BioGRID) [PMID 35384245]; TMEM52B (IntAct/BioGRID) [PMID 26186194, 28514442, 33961781]; TNF (BioGRID) [PMID 26186194]; TRAP1 (IntAct/BioGRID) [PMID 35384245]; TRIM13 (IntAct/BioGRID) [PMID 35384245]; TRIP13 (IntAct/BioGRID) [PMID 35384245]; TRMT1L (IntAct/BioGRID) [PMID 35384245]; TTC1 (IntAct/BioGRID) [PMID 35384245]; TTF2 (IntAct/BioGRID) [PMID 35384245]; TUBB2A (IntAct/BioGRID) [PMID 35384245]; TUBB4A (IntAct/BioGRID) [PMID 35384245]; TUBB6 (IntAct/BioGRID) [PMID 35384245]; UBE2N (IntAct/BioGRID) [PMID 35384245]; UNC45A (IntAct/BioGRID) [PMID 35384245]; UNC5B (IntAct/BioGRID) [PMID 35384245]; URI1 (IntAct/BioGRID) [PMID 35384245]; USO1 (IntAct/BioGRID) [PMID 35384245]; USP9X (IntAct/BioGRID) [PMID 35384245]; VAPB (IntAct/BioGRID) [PMID 35384245].
FLT4 interacts with VEGFC (BIND/IntAct/DIP/BioGRID/HPRD) [PMID 8700872, 12810700, 21130043]; VEGFD (DIP/BioGRID/HPRD) [PMID 9435229, 11279005, 18593464]; VEZT (IntAct/BioGRID) [PMID 35384245]; VSIG4 (BioGRID) [PMID 26186194]; XPO5 (IntAct/BioGRID) [PMID 35384245]; XPOT (IntAct/BioGRID) [PMID 35384245]; YTHDC2 (IntAct/BioGRID) [PMID 35384245].
FLT4 is in a complex with CDH5 (CORUM) [PMID 25800053]; KDR (CORUM) [PMID 25800053]; NRP2 (CORUM) [PMID 16816121].